PF-514273
Homo sapiens, Probes & Drugs

Targets (9):
- ADRA2A (adrenoceptor alpha 2A): cellular pActivity 5.97
- ADGRF1 (adhesion G protein-coupled receptor F1): cellular pActivity 5.69
- GPR119 (G protein-coupled receptor 119): cellular pActivity 6.26
- GLP1R (glucagon like peptide 1 receptor): cellular pActivity 5.64
- CX3CR1 (C-X3-C motif chemokine receptor 1): cellular pActivity 4.75
- ADRB2 (adrenoceptor beta 2): cellular pActivity 5.84
- CNR1 (cannabinoid receptor 1): antagonist; biochemical pActivity 9.09; cellular pActivity 9.04
- AGTR1 (angiotensin II receptor type 1): cellular pActivity 5.9
- FFAR4 (free fatty acid receptor 4): cellular pActivity 5.92
